# PD129540

Organism: Homo sapiens
Source: Probes & Drugs

Targets (6):
- HEPH (hephaestin): biochemical pActivity 5.7
- CTSV (cathepsin V): biochemical pActivity 6.4
- CTSL (cathepsin L): inhibitor; covalent; biochemical pActivity 7.9
- CTSS (cathepsin S): biochemical pActivity 6.1
- CTSK (cathepsin K): biochemical pActivity 5.6
- CTSB (cathepsin B): biochemical pActivity 5.4
